Organism: Homo sapiens
Source: Harmonizome dataset NURSA Protein-Protein Interactions
Set type: interacting protein
Association: protein-protein associations by co-occurrence of proteins in complexes recovered using IP-MS
Measurement: protein complex by immuno-precipitation followed by mass spectrometry

Genes (6):
VPS13B, AFAP1L2, CLPP, TYK2, ITPKA, COX4I1

Gene list: FGF20
fibroblast growth factor 20. The protein encoded by this gene is a member of the fibroblast growth factor family. The fibroblast growth factors possess broad mitogenic and cell survival activities, and are involved in a variety of biological processes including embryonic development, cell growth, morphogenesis, tissue repair, tumor growth and invasion. This gene product is a secreted neurotrophic factor but lacks a typical signal peptide. It is expressed in normal brain, particularly the cerebellum, and may regulate central nervous system development and function. Homodimerization of this protein was shown to regulate its receptor binding activity and concentration gradient in the extracellular matrix. Genetic variations of this gene have been associated with Parkinson disease susceptibility. [provided by RefSeq, Oct 2009] (NCBI Entrez Gene Database, 26281)
Link: http://www.ncbi.nlm.nih.gov/gene/26281
